Kinase: NLK (nemo like kinase)
Species: Homo sapiens
Database: KEA3, STRING.bind library
Content: physical partners from STRING

Interacting proteins (30):
AR, ATF5, BACH1, CCP110, CEP97, CHD7, CNOT11, CNOT12, CNOT2, CNOT3, FAM222A, FAM222B, KPNB1, MYB, OBI1, PASK, PKM, PPARG, RANBP2, RANGAP1, SETDB1, SHANK2, SKI, SMAD4, STAT1,
TLE3, TP53, TRPS1, UBAP2L, WDCP
